Disease: lethal congenital contracture syndrome 12
Species: Danio rerio
Database: Alliance of Genome Resources disease annotations
Description: A lethal congenital contracture syndrome characterized by onset in utero that results in death in utero or during the perinatal period unless there is significant medical intervention, including mechanical ventilation and parenteral/ tube-feeding; however these patients also die in infancy or in the first years of life that has material basis in homozygous mutation in the dystonin gene on chromosome 6p12.
Identifier: DOID:0061268
Parent terms: is a lethal congenital contracture syndrome
Evidence codes: IEA electronic annotation

Associated genes (1):
- dst (dystonin): implicated via orthology, IEA based on DST (Hsa)
